# protein-macromolecule adaptor activity

Organism: Escherichia coli K-12
Source: Gene Ontology annotations
Aspect: molecular function
Evidence codes: IBA biological aspect of ancestor; IDA direct assay; IPI physical interaction

An adaptor activity that brings together two or more macromolecules in contact, permitting those molecules to function in a coordinated way. The adaptor can bring together two proteins, or a protein and another macromolecule such as a lipid or a nucleic acid.

Genes annotated directly (3):
- mipA (MltA-interacting protein): enables, IPI with mrcB, mltA PMID:10037771
- nlpI (lipoprotein NlpI): enables, IPI with mepS, prc PMID:26283368; IDA PMID:32009249
- bamE (outer membrane protein assembly factor BamE): enables, IPI with bamA PMID:17404237; IDA PMID:26744406; IBA

Further genes annotated to more specific terms (3):
- ftsA (cell division protein FtsA)
- IF-2
- infA (translation initiation factor IF-1)

Identifier: GO:0030674
Synonyms: protein binding, bridging
Parent terms: is a molecular adaptor activity
Child terms with annotated genes: protein-membrane adaptor activity (1); protein-RNA adaptor activity (1); molecular condensate scaffold activity (1)
